adam19
Homo sapiens, Harmonizome dataset GeneRIF Biological Term Annotations

ADAM metallopeptidase domain 19. This gene encodes a member of the ADAM (a disintegrin and metalloprotease domain) family. Members of this family are membrane-anchored proteins structurally related to snake venom disintegrins and have been implicated in a variety of biological processes involving cell-cell and cell-matrix interactions, including fertilization, muscle development, and neurogenesis. This member is a type I transmembrane protein and serves as a marker for dendritic cell differentiation. It has been demonstrated to be an active metalloproteinase, which may be involved in normal physiological processes such as cell migration, cell adhesion, cell-cell and cell-matrix interactions, and signal transduction. It is proposed to play a role in pathological processes, such as cancer, inflammatory diseases, renal diseases, and Alzheimer's disease. [provided by RefSeq, May 2013] (NCBI Entrez Gene Database, 8728)

Set type: biological term
Association: gene-biological term associations from literature-supported statements describing functions of genes
Measurement: association by literature curation

Genes (9):
ADAM10, ADAM19, ADAM33, ADAM9, ATP6AP2, CRIP2, HTR4, MIR153-1, MIR153-2
